# ABC-type choline transporter activity

Organism: Pseudomonas aeruginosa PAO1
Source: Gene Ontology annotations
Aspect: molecular function
Evidence codes: IDA direct assay; ISS sequence or structural similarity

Catalysis of the reaction: ATP + H2O = ADP + phosphate, to directly drive the transport of choline across a membrane.

Genes annotated directly (2):
- PA3891 (ABC transporter ATP-binding protein): enables, ISS PMID:17660277
- PA5376 (ABC transporter ATP-binding protein): enables, IDA PMID:19919675

Identifier: GO:0033266
Synonyms: ABC-type choline transmembrane transporter activity
Parent terms: is a choline transmembrane transporter activity; is a ABC-type transporter activity
